# penis (part 3 of 3)

Organism: Sus scrofa
Source: TISSUES (Jensen lab), experiments channel; confidence from 1 to 5
Aspect: BrendaTissueOBO

A male organ of copulation that in male mammals including humans usually functions as the channel by which urine leaves the body.

Genes annotated directly: confidence 1, Array, continued:
MYCBP2, MYD88, MYH1, MYH14, MYL9, MYLIP, MYNN, MYO10, MYO1B, MYO1E, MYO5A, MYO6, MYO9A, MYRIP, MYSM1, N4BP1, N4BP2, NAA10, NAA15, NAA25, NAA35, NAA50, NAA60, NAAA, NAALADL2,
NAB2, NABP1, NABP2, NACC1, NAGK, NAMPT, NAP1L1, NAPA, NAPG, NARS1, NASP, NAV3, NAXE, NBEAL1, NBEAL2, NBL1, NBN, NCAM1, NCAPG2, NCBP1, NCBP3, NCCRP1, NCEH1, NCK1, NCK2,
NCKAP1, NCKAP5L, NCL, NCOA2, NCOA3, NCOA4, NCOA5, NCOA7, NCOR2, NCS1, NCSTN, ND6, NDEL1, NDFIP1, NDP, NDRG1, NDST2, NDUFA12, NDUFA9, NDUFAB1, NDUFB8, NDUFS2, NDUFS4, NDUFS6, NDUFS7,
NDUFV2, NDUFV3, NEBL, NECTIN4, NEDD1, NEDD4L, NEGR1, NEK4, NEK7, NEK9, NELFE, NEMF, NEMP2, NES, NFASC, NFATC2, NFKB1, NFKBIA, NFKBIL1, NFKBIZ, NFS1, NFX1, NFXL1, NFYB, NFYC,
NGEF, NGFR, NGLY1, NHEJ1, NHERF1, NHERF2, NHLRC2, NHS, NHSL1, NHSL2, NIBAN2, NID2, NIF3L1, NIFK, NIN, NIPAL1, NIPBL, NIPSNAP1, NIPSNAP3A, NIT1, NKAPD1, NKD1, NKRF, NKTR, NKX3-1,
NLK, NLRC5, NLRP12, NMD3, NME1, NME4, NME6, NME7, NMT1, NNAT, NOL11, NOL12, NOL3, NOL4L, NOM1, NONO, NOP10, NOP53, NOP58, NOTCH4, NOVA1, NOVA2, NOX4, NPAS2, NPC2,
NPEPL1, NPEPPS, NPPC, NPR1, NQO1, NQO2, NR1D1, NR1D2, NR1I2, NR2C1, NR2C2, NR2F1, NR3C1, NR4A3, NRARP, NRBF2, NRBP1, NRDC, NREP, NRF1, NRIP1, NRM, NRROS, NRSN2, NRXN2,
NSDHL, NSF, NSL1, NT5C, NT5C2, NT5DC1, NT5DC2, NT5E, NTAN1, NTAQ1, NTN1, NTN4, NTNG1, NUAK1, NUBP1, NUCB1, NUDCD1, NUDT21, NUDT7, NUMA1, NUP133, NUP153, NUP155, NUP205, NUP214,
NUP50, NUP62, NUP85, NUP98, NUS1, NUTF2, NXT2, OAF, OAS1, OAT, OBSL1, OCRL, ODR4, OFD1, OGDH, OGFOD1, OGFOD2, OGFRL1, OGT, OLFM1, OLFML2A, OLFML2B, OLFML3, OMD, OPHN1,
OPRK1, OPTN, OR13G1, OR4K2, OR51E2, ORAI2, ORAI3, ORC4, ORMDL1, ORMDL2, ORMDL3, OSBPL3, OSCAR, OSMR, OSR1, OSR2, OSTC, OSTF1, OSTM1, OTUD4, OTULIN, OTULINL, OXCT1, OXR1, OXSR1,
P2RX2, P2RY1, P2RY12, P3H1, P3H2, P4HA2, P4HA3, PA2G4, PABPC1L, PABPC4, PABPN1L, PACSIN2, PAEP, PAF1, PAFAH1B1, PAFAH1B2, PAFAH2, PAK1, PAK6, PAN2, PAN3, PANK1, PANK2, PANK3, PANK4,
PAPPA, PAPSS2, PAQR6, PARD3B, PARD6G, PARG, PARK7, PARL, PARM1, PARN, PARP1, PARP14, PARP16, PARP2, PARP3, PARP4, PARP8, PARVA, PATZ1, PAX2, PAXBP1, PCBD1, PCBP4, PCCB, PCDH19,
PCDH9, PCF11, PCGF2, PCIF1, PCM1, PCNA, PCNX1, PCNX4, PCSK1N, PCSK5, PCSK6, PCSK7, PCYT1A, PDCD11, PDCD1LG2, PDCD4, PDCD5, PDCD7, PDCL, PDCL3, PDE1A, PDE1C, PDE3A, PDE4B, PDE5A,
PDE6D, PDE8A, PDGFA, PDGFC, PDGFD, PDGFRL, PDIA4, PDIA6, PDIK1L, PDK1, PDK3, PDLIM5, PDP1, PDPK1, PDPN, PDPR, PDS5B, PDSS2, PDXK, PDZD8, PDZRN4, PEA15, PEAK1, PEBP1, PECAM1,
PECR, PEDS1, PEG3, PELI2, PEMT, PEPD, PERM1, PES1, PEX1, PEX5, PFAS, PFKFB3, PFKL, PFKP, PFN1, PGAM1, PGAP1, PGD, PGLYRP1, PGM2L1, PGRMC1, PGS1, PHACTR2, PHACTR3, PHB1,
PHB2, PHC3, PHETA2, PHEX, PHF12, PHF19, PHF2, PHF8, PHGDH, PHKA1, PHKA2, PHLDA1, PHLPP1, PHRF1, PHTF2, PI4K2A, PI4KA, PI4KB, PIEZO2, PIGA, PIGB, PIGC, PIGN, PIGO, PIGP,
PIGR, PIGT, PIGU, PIK3AP1, PIK3C2B, PIK3C2G, PIK3IP1, PIK3R5, PINX1, PIP4K2A, PIP4K2B, PIP4P1, PIP4P2, PIP5K1A, PIP5KL1, PIR, PISD, PITPNA, PITPNB, PITPNM2, PITPNM3, PITRM1, PITX2, PJA2, PKD2,
PKIA, PKP1, PKP4, PLA2G3, PLA2G7, PLA2R1, PLAGL1, PLAT, PLBD2, PLCB1, PLCD3, PLCE1, PLCG1, PLD2, PLEC, PLEK2, PLEKHA1, PLEKHA3, PLEKHA5, PLEKHA6, PLEKHA8, PLEKHB2, PLEKHF1, PLEKHG2, PLEKHH2,
PLEKHM1, PLEKHM2, PLIN1, PLK2, PLK4, PLOD1, PLOD2, PLOD3, PLP1, PLPBP, PLPP2, PLPP4, PLPP5, PLPPR1, PLSCR4, PLTP, PLXDC1, PLXNA1, PLXNA4, PLXNB1, PLXNB3, PLXNC1, PLXND1, PMM1, PMP2,
PNOC, PNP, POC1B, PODXL, POFUT4, POGK, POGZ, POLD3, POLH, POLR1D, POLR1H, POLR2A, POLR2B, POLR2C, POLR2G, POLR2M, POLR3A, POLR3D, POLR3K, POM121C, PON2, POP7, POPDC2, POPDC3, POT1,
POU6F1, PPA1, PPARD, PPARGC1A, PPCS, PPFIBP1, PPHLN1, PPIF, PPIG, PPIH, PPIL2, PPIL3, PPIL4, PPL, PPM1B, PPM1F, PPM1L, PPP1R12B, PPP1R12C, PPP1R15A, PPP1R15B, PPP1R3B, PPP1R3C, PPP1R7, PPP1R9A,
PPP2CB, PPP2R1B, PPP2R2A, PPP2R5A, PPP2R5C, PPP4R2, PPP4R3A, PPP4R4, PPP6C, PPP6R1, PPP6R3, PPWD1, PRAP1, PRCC, PRDM1, PRDM4, PREB, PRELID3B, PREP, PREX1, PRIMA1, PRKAA1, PRKAB2, PRKAG1, PRKAR1A,
PRKCA, PRKCE, PRKCH, PRKD1, PRKD3, PRKG1, PRLR, PRM1, PRMT1, PRMT2, PRMT5, PROCR, PROM2, PRORP, PROX1, PRPF3, PRPF39, PRPF40A, PRPF6, PRR13, PRR14L, PRR30, PRRG1, PRRT1, PRRT3,
PRSS23, PRSS36, PRTFDC1, PRUNE1, PRUNE2, PRXL2C, PSEN1, PSIP1, PSKH1, PSMA4, PSMB1, PSMB3, PSMB7, PSMC1, PSMC5, PSMD1, PSMD10, PSMD11, PSMD12, PSMD3, PSMD7, PSME1, PSME2, PSME4, PSMF1,
PSPC1, PTAR1, PTBP2, PTGER3, PTGES, PTGES2, PTGFRN, PTN, PTPN1, PTPN11, PTPN12, PTPN3, PTPN4, PTPN9, PTPRA, PTPRB, PTPRC, PTPRD, PTPRE, PTPRG, PTPRK, PTPRZ1, PTTG1IP, PUF60, PUM3,
PUS1, PUS10, PWWP3A, PWWP3B, PXDN, PXMP4, PYGO1, PYROXD1, PYURF, QDPR, QPRT, QRICH1, QTMAN, R3HDM1, RAB11A, RAB11FIP2, RAB11FIP5, RAB15, RAB18, RAB19, RAB1A, RAB22A, RAB23, RAB25, RAB27A,
RAB2A, RAB30, RAB31, RAB35, RAB36, RAB3D, RAB3GAP1, RAB3GAP2, RAB40B, RAB6A, RAB8B, RAB9A, RABAC1, RABEP1, RABIF, RAC2, RACGAP1, RAD21, RAI14, RALA, RALB, RALBP1, RALGDS, RALY, RAMP2,
RAN, RANBP1, RANBP10, RANBP3, RANBP9, RANGAP1, RAP1GAP2, RAPGEF1, RAPGEF2, RAPGEFL1, RAPH1, RARA, RARG, RARRES2, RARS2, RASAL2, RASIP1, RASL11B, RASSF2, RASSF8, RB1, RBAK, RBBP5, RBBP6, RBBP7,
RBCK1, RBFOX2, RBL1, RBL2, RBM10, RBM15, RBM22, RBM26, RBM47, RBM48, RBM5, RBM6, RBM8A, RBMS1, RBMS2, RBP1, RBPJ, RBSN, RCBTB2, RCC2, RCN2, RCOR1, RCOR3, RCSD1, RDH11,
RECQL5, RELCH, RELN, RELT, REPS1, RER1, RERE, RERG, REST, RET, RETREG1, RETREG2, RETREG3, RETSAT, REV3L, REXO2, REXO5, RFC2, RFC3, RFLNA, RFWD3, RFX1, RFX3, RGL1, RGL2,
RGMA, RGPD4, RGS16, RGS6, RHBDF1, RHNO1, RHOA, RHOB, RHOBTB3, RHOH, RHOQ, RHOT1, RHPN2, RIC1, RIC3, RIC8B, RICTOR, RIF1, RIGI, RILPL1, RIMKLB, RIN3, RING1, RIOK3, RIPK2,
RIT1, RLIM, RMDN1, RMI2, RMND5A, RMP64, RNASE1, RNASEH2B, RNASET2, RND3, RNF103, RNF11, RNF111, RNF115, RNF125, RNF13, RNF139, RNF144A, RNF144B, RNF145, RNF149, RNF150, RNF152, RNF170, RNF181,
RNF19A, RNF2, RNF217, RNF224, RNF41, RNF44, RNF7, RNFT2, RNGTT, RNPEPL1, ROBO2, ROCK1, ROCK2, ROMO1, ROR1, RORA, RPAP2, RPE, RPF2, RPL13A, RPL14, RPL21, RPL24, RPL27A, RPL3,
RPL32, RPL35, RPL39, RPL7, RPLP1, RPP21, RPP30, RPP38, RPP40, RPRD1B, RPS19, RPS2, RPS23, RPS25, RPS6KA3, RPS6KB1, RPS6KC1, RPS7, RPS8, RRAGC, RRAS, RRP15, RRP1B, RSC1A1, RSF1,
RSL1D1, RSPO3, RSPRY1, RSRC2, RTCB, RTF1, RTL1, RTL6, RTN4R, RTN4RL1, RTTN, RUBCNL, RUFY2, RUNX1, RUNX1T1, RUNX3, RUVBL1, RWDD2A, RWDD4, RXRB, RYBP, RYR2, S100A6, SACK1A, SACK1B,
SACM1L, SALL2, SAMD4B, SAMD8, SAP130, SAP18, SAP30BP, SAP30L, SAR1A, SARAF, SARM1, SARS1, SAV1, SBDS, SBNO1, SBNO2, SC5D, SCAF11, SCAF4, SCAF8, SCAI, SCAMP2, SCAMP3, SCAPER, SCARA5,
SCARB1, SCART1, SCD, SCFD1, SCFD2, SCLT1, SCLY, SCMH1, SCML1, SCN7A, SCNN1A, SCO1, SCPEP1, SCRN2, SCRN3, SCYL2, SDC1, SDC3, SDE2, SDF2, SDF4, SDK1, SEC11A, SEC22A, SEC22C,
SEC23A, SEC23B, SEC23IP, SEC24B, SEC24C, SEC24D, SEC61A1, SEC61B, SEC62, SEC63, SECISBP2, SECISBP2L, SELENBP1, SELENOM, SELENON, SELL, SEM1, SEMA3A, SEMA3B, SEMA3C, SEMA4C, SEMA4D, SEMA6D, SENP1, SENP3,
SENP5, SEPTIN11, SEPTIN2, SEPTIN5, SEPTIN7, SERINC1, SERINC3, SERPINB1, SERPINB10, SERPINB9, SERPINE1, SERPINE2, SERTAD3, SERTAD4, SESN1, SESN3, SESTD1, SET, SETD2, SETD3, SETD5, SETD7, SETDB2, SETX, SF3A3,
SF3B4, SFMBT2, SFT2D1, SFXN3, SFXN4, SGCA, SGK1, SGK3, SGMS1, SGPL1, SGPP1, SGPP2, SGSH, SH2B3, SH3BGRL, SH3BGRL2, SH3BP2, SH3BP5L, SH3D19, SH3GLB1, SH3KBP1, SH3PXD2A, SH3PXD2B, SH3RF1, SH3YL1,
SHANK1, SHC1, SHISA5, SHISA9, SHOC2, SHQ1, SHTN1, SIAE, SIDT2, SIGIRR, SIK3, SIKE1, SIM1, SIN3A, SIPA1L1, SIRT5, SKA2, SKIC2, SKIC8, SKP2, SLA-DQB1, SLA2, SLC10A3, SLC10A7, SLC11A1,
SLC12A6, SLC16A1, SLC16A12, SLC16A5, SLC17A5, SLC18A2, SLC19A1, SLC1A3, SLC1A5, SLC22A15, SLC22A17, SLC22A3, SLC24A2, SLC25A1, SLC25A11, SLC25A17, SLC25A24, SLC25A26, SLC25A27, SLC25A28, SLC25A29, SLC25A3, SLC25A35, SLC25A36, SLC25A38,
SLC25A43, SLC25A44, SLC29A1, SLC29A3, SLC2A10, SLC2A12, SLC2A3, SLC2A4, SLC2A8, SLC30A1, SLC30A3, SLC30A4, SLC30A5, SLC30A6, SLC30A7, SLC33A2, SLC35A2, SLC35A5, SLC35B3, SLC35B4, SLC35E3, SLC35F1, SLC35F2, SLC35F3, SLC35G1,
SLC37A4, SLC38A12, SLC38A5, SLC38A6, SLC38A9, SLC39A1, SLC39A11, SLC39A14, SLC39A7, SLC39A8, SLC39A9, SLC3A2, SLC41A3, SLC43A2, SLC44A3, SLC44A4, SLC49A4, SLC4A4, SLC50A1, SLC5A9, SLC60A1, SLC61A1, SLC6A17, SLC71A1, SLC7A2,
SLC7A7, SLC7A8, SLC7A9, SLC8A1, SLC8B1, SLC9A1, SLC9A6, SLC9A8, SLC9A9, SLCO2A1, SLCO3A1, SLIRP, SLIT3, SLITRK5, SLMAP, SMAD2, SMAD9, SMAP1, SMAP2, SMARCA1, SMARCAD1, SMARCAL1, SMARCB1, SMARCC1, SMARCC2,
SMARCD1, SMARCD2, SMC3, SMG5, SMG7, SMIM15, SMNDC1, SMO, SMOC1, SMPD4, SMTN, SMTNL2, SMU1, SMYD1, SMYD2, SNAP23, SNAP29, SNAPC3, SND1, SNF8, SNORC, SNRK, SNRNP200, SNRNP40, SNRPA,
SNRPD2, SNRPG, SNTB1, SNTB2, SNW1, SNX1, SNX13, SNX14, SNX17, SNX19, SNX27, SNX29, SNX3, SNX30, SNX33, SNX5, SNX9, SOBP, SOCS3, SOCS4, SOCS5, SOD1, SOD3, SORBS1, SORBS2,
SORCS1, SORCS2, SOS1, SOSTDC1, SOX13, SOX17, SOX9, SP110, SP2, SP3, SPAG1, SPAG9, SPAST, SPATS2, SPCS3, SPECC1L, SPG11, SPG7, SPHK1, SPI1, SPINT1, SPINT2, SPNS2, SPO11, SPOCK1,
SPOCK2, SPOCK3, SPON1, SPOP, SPOPL, SPP1, SPPL2A, SPPL3, SPRED2, SPRY1, SPRYD7, SPTAN1, SPTLC1, SPTLC2, SQLE, SRBD1, SRC, SRCAP, SREK1IP1, SRGAP2, SRGN, SRP68, SRP72, SRP9, SRPK1,
SRPRB, SRRT, SRSF10, SRSF11, SRSF2, SRSF4, SRSF5, SRSF6, SRSF7, SRSF9, SS18, SSB, SSBP1, SSBP4, ssc-miR-1249, ssc-miR-139-5p, ssc-miR-199b-5p, ssc-miR-296-5p, ssc-miR-30a-5p, ssc-miR-455-3p, ssc-miR-769-3p, ssc-miR-92a, SSH1, SSH3, SSPN,
SSR1, SSR3, SSTR5, ST13, ST3GAL2, ST3GAL3, ST6GAL1, ST6GALNAC2, ST7, ST7L, STAG1, STAG2, STAM, STAM2, STAMBP, STARD7, STAT2, STAT5A, STAT5B, STAU1, STIL, STIM1, STK17A, STK17B, STK24,
STK3, STK35, STK36, STK38, STON2, STRADB, STRN4, STT3B, STX2, STX5, STX6, STX7, STXBP3, STXBP5, STXBP6, SUCLA2, SUCLG1, SUCLG2, SUCO, SUDS3, SUFU, SULF2, SUN1, SUN2, SUOX,
SUPT20H, SUPT3H, SUPT4H1, SUPT5H, SUPT7L, SUPV3L1, SUSD6, SVEP1, SYAP1, SYF2, SYN2, SYNDIG1, SYNE1, SYNE2, SYNE4, SYNGAP1, SYNPO2, SYNPO2L, SYPL1, SYT12, SYTL2, SZRD1, SZT2, TAB1, TAB3,
TACC1, TADA1, TADA2A, TADA2B, TADA3, TAF15, TAF4, TAF4B, TAF5L, TAL1, TANC1, TANC2, TAOK2, TAOK3, TAP1, TAPBPL, TARBP1, TARDBP, TASOR, TATDN2, TBC1D10A, TBC1D13, TBC1D22A, TBC1D22B, TBC1D23,
TBC1D2B, TBC1D5, TBC1D8B, TBC1D9, TBCK, TBL2, TBPL1, TBX4, TBX5, TBXAS1, TC2N, TCAF1, TCEANC, TCF25, TCF7L2, TCN2, TCP1, TCP11L2, TCTN1, TDG, TDRD3, TEAD3, TEAD4, TEK, TENM1,
TENM3, TENT5A, TENT5C, TEP1, TERF1, TERF2, TERF2IP, TES, TESK1, TET3, TEX10, TEX261, TEX264, TFAM, TFAP2A, TFB1M, TFCP2L1, TFG, TFPI2, TFRC, TGFB2, TGFBR1, TGFBR3, TGFBRAP1, TGM2,
THAP11, THBD, THBS2, THOC1, THOC2, THOC7, THRB, THSD4, THSD7A, TIA1, TIAL1, TIAM1, TIMCC, TIMM50, TIMP1, TIPARP, TJP2, TKTL2, TLCD3A, TLE4, TLK1, TLN1, TLR2, TLR4, TLR5,
TM2D3, TM4SF1, TM4SF18, TM4SF20, TM7SF3, TM9SF2, TMA7, TMBIM1, TMBIM4, TMC7, TMCC1, TMCC3, TMCO1, TMED3, TMED4, TMED8, TMEFF2, TMEM106B, TMEM127, TMEM131, TMEM131L, TMEM135, TMEM144, TMEM154, TMEM165,
TMEM167B, TMEM170A, TMEM175, TMEM181, TMEM184A, TMEM184B, TMEM184C, TMEM185A, TMEM191C, TMEM203, TMEM209, TMEM213, TMEM214, TMEM231, TMEM245, TMEM248, TMEM254, TMEM255A, TMEM259, TMEM260, TMEM263, TMEM278, TMEM33, TMEM37, TMEM39A,
TMEM41A, TMEM41B, TMEM43, TMEM47, TMEM54, TMEM63B, TMEM65, TMEM67, TMEM68, TMEM70, TMEM87A, TMEM98, TMOD3, TMPRSS4, TMTC1, TMTC2, TMTC3, TMUB1, TMX1, TMX3, TMX4, TNC, TNFAIP3, TNFRSF11A, TNFRSF12A,
TNFRSF18, TNFRSF1A, TNIP1, TNMD, TNPO2, TNPO3, TNRC18, TNRC6A, TNRC6B, TNRC6C, TNS1, TNS3, TOM1L1, TOMM20, TOMM22, TOMM34, TOMM7, TOP1, TOP2A, TOP2B, TOR1AIP1, TOR3A, TOX4, TP23, TP53,
TP53BP1, TP53INP1, TP53INP2, TP53RK, TP63, TPBG, TPI1, TPM2, TPP2, TPPP, TPPP3, TPR, TPRA1, TPX2, TRA2A, TRA2B, TRADD, TRAF1, TRAF3, TRAF3IP2, TRAK2, TRAM1, TRAM2, TRANK1, TRAPPC2L,
TRAPPC4, TRAPPC6B, TRAPPC8, TRAPPC9, TRARG1, TRDMT1, TRDN, TRERF1, TRIAP1, TRIM23, TRIM25, TRIM27, TRIM29, TRIM33, TRIM39, TRIM44, TRIM8, TRIM9, TRIP11, TRIT1, TRMT10A, TRMT10B, TRMT112, TRMT13, TRMT2A,
TRMT6, TRPC1, TRPC4AP, TRPM7, TRPS1, TRRAP, TRUB1, TSC1, TSC2, TSC22D2, TSEN15, TSHZ1, TSKU, TSLIG3A, TSN, TSNAX, TSPAN11, TSPAN14, TSPAN9, TSPO, TSPYL2, TSTD1, TTBK1, TTC13, TTC14,
TTC22, TTC28, TTC3, TTC31, TTC33, TTC39A, TTC39C, TTC7B, TTC9C, TTI1, TTL, TTLL1, TTLL10, TTLL12, TTLL3, TTLL5, TTYH3, TUBB1, TUBB4A, TUBGCP4, TULP4, TUSC3, TUT7, TVP23C, TWF1,
TWF2, TWSG1, TXLNG, TXN, TXN2, TXNDC11, TXNDC12, TXNDC5, TXNL1, TXNRD1, TYMS, TYROBP, TYSND1, U2AF1L4, U2SURP, UAP1, UBA6, UBALD2, UBD, UBE2A, UBE2J1, UBE2K, UBE2N, UBE2Q1, UBE2W,
UBE2Z, UBE3B, UBE3C, UBE4A, UBE4B, UBFD1, UBL5, UBL7, UBLCP1, UBP1, UBQLN4, UBR1, UBR2, UBR3, UBTD2, UBTF, UBXN1, UBXN2B, UBXN4, UBXN7, UCHL3, UCHL5, UFD1, UFL1, UFSP2,
UGCG, UGDH, UGGT1, UGP2, UGT1A6, UHMK1, UHRF2, ULK1, UMPS, UNC45B, UNC5B, UNK, UPF3B, UPK2, UQCC2, UQCR10, UQCRC1, UROS, USF1, USF3, USO1, USP10, USP15, USP19, USP2,
USP3, USP30, USP32, USP34, USP37, USP38, USP4, USP40, USP45, USP54, USP8, USPL1, UST, UTP11, UTP23, UTP4, UTS2, UVRAG, UXS1, VAC14, VAMP2, VAMP3, VAMP4, VAMP7, VANGL2,
VAPA, VASH1, VAX1, VBP1, VCAM1, VCPIP1, VDAC2, VDAC3, VDR, VEGFA, VEZT, VGLL3, VHL, VIRMA, VKORC1L1, VLDLR, VMA12, VMA21, VMP1, VPS13B, VPS13D, VPS26A, VPS28, VPS35, VPS35L,
VPS36, VPS37A, VPS39, VPS41, VPS4A, VPS4B, VPS53, VPS54, VPS72, VPS8, VSIG10, VSIG4, VSIR, VSTM2A, VSTM4, VTA1, VTI1A, VTN, VWA5B2, VWF, WAPL, WARS1, WASF2, WASHC4, WASL,
WBP1, WBP11, WDFY3, WDR13, WDR19, WDR20, WDR26, WDR31, WDR4, WDR47, WDR48, WDR55, WDR59, WDR6, WDR7, WDR70, WDR75, WDR86, WDTC1, WFDC2, WHR1, WIPF1, WIPF2, WIPI2, WNK1,
WNT10B, WNT2B, WNT4, WRN, WSB2, WSCD1, WT1, WTAP, WWC1, WWOX, WWP1, WWP2, WWTR1, XBP1, XIAP, XK, XKR6, XPC, XPNPEP1, XPNPEP3, XPO1, XPO5, XPO6, XPO7, XPOT,
XRCC5, XRN1, XRN2, YBX1, YIPF1, YIPF2, YLPM1, YPEL1, YWHAG, YWHAH, ZBP1, ZBTB10, ZBTB11, ZBTB16, ZBTB22, ZBTB33, ZBTB39, ZBTB41, ZBTB43, ZBTB47, ZBTB6, ZBTB7A, ZBTB7C, ZC3H12C, ZC3H13,
ZC3H14, ZC3H15, ZC3H7A, ZCCHC14, ZCCHC17, ZCCHC2, ZCCHC7, ZDHHC14, ZDHHC16, ZDHHC17, ZDHHC2, ZDHHC20, ZDHHC3, ZDHHC9, ZEB2, ZFAND2B, ZFAND3, ZFAND5, ZFC3H1, ZFHX3, ZFHX4, ZFP14, ZFP30, ZFP64, ZFPM2,
ZFYVE1, ZFYVE21, ZFYVE9, ZGPAT, ZHX1, ZKSCAN1, ZKSCAN8, ZMIZ1, ZMIZ2, ZMPSTE24, ZMYM2, ZMYM3, ZMYM4, ZMYM5, ZMYND8, ZNF106, ZNF134, ZNF142, ZNF148, ZNF217, ZNF239, ZNF24, ZNF280C, ZNF292, ZNF318,
ZNF326, ZNF329, ZNF362, ZNF384, ZNF385A, ZNF385D, ZNF398, ZNF423, ZNF436, ZNF445, ZNF462, ZNF507, ZNF511, ZNF516, ZNF518B, ZNF521, ZNF565, ZNF572, ZNF606, ZNF609, ZNF618, ZNF664, ZNF689, ZNF70, ZNF703,
ZNF706, ZNF75D, ZNF770, ZNF800, ZNF827, ZNF862, ZNRF2, ZNRF3, ZRANB1, ZRANB2, ZSCAN26, ZSCAN29, ZSWIM6, ZXDC, ZYG11B, ZYX, ZZZ3

Genes annotated directly: confidence 2, Array (875):
A0A286ZUD7_PIG, A0A287B6B5_PIG, A0A287BDP1_PIG, A0A5G2QBT0_PIG, A0A5G2QKX6_PIG, ABCB7, ABCG2A, ABHD16A, ABHD2, ABI3BP, ACTC1, ACTG1, ACTN4, ACTR10, ACTR1A, ACTR2, ACVR1, ACY1, ADAMTSL1, ADD3, ADGRA2, ADGRL2, ADNP, AEBP1, AGER,
AGFG1, AHNAK, AIDA, AIMP1, AKAP13, AKR1A1, ALG10, ALG11, AMOTL1, ANG, ANKRD17, ANKRD9, ANPEP, ANTXR1, ANXA11, ANXA5, ANXA8, AP3M1, APEX1, APLP2, AQP3, AR, ARCN1, ARF1, ARFGAP3,
ARFGEF2, ARHGAP35, ARHGAP5, ARHGEF12, ARHGEF9, ARID2, ARL15, ARL6IP5, ARL6IP6, ARRB1, ARRDC4, ARVCF, ASH1L, ASIC1, ATAT1, ATF4, ATF6, ATF6B, ATF7IP, ATG4A, ATP11B, ATP1A1, ATP2B1, ATP5F1B, ATP5IF1,
ATP5MC1, ATP5MC2, ATP6V0E1, ATP9B, ATRX, ATXN1, ATXN2, B2M, B4GALT1, BAG3, BAG6, BAZ1B, BAZ2B, BBX, BCAS3, BCL7C, BCLAF1, BGN, BHLHE40, BIRC6, BMP4, BMPR1A, BMPR2, BNIP3L, BOC,
BPIFA1, BRAF, BRD2, BSG, BTBD3, BTBD7, BUB3, BZW1, C16orf72, C1orf21, C1QB, C1QTNF6, C5orf51, CACHD1, CACUL1, CALM1, CAP1, CAPN2, CAPZB, CASK, CBFA2T2, CBX3, CCAR1, CCDC186, CCDC25,
CCDC6, CCDC80, CCN2, CCND2, CCNG1, CCNI, CCNT2, CCSER2, CD164, CD47, CD55, CD9, CDC42, CDC45, CDC73, CDH13, CDIPT, CDK4, CDS2, CEBPZ, CFLAR, CHP1, CHRDL1, CHST10, CITED2,
CLDN1, CLDND1, CLIC4, CLINT1, CLOCK, CLSTN1, CNGB1, CNIH4, CNN3, CNOT1, COL14A1, COL3A1, COL5A1, COL5A2, COL6A2, COL8A1, COPA, COPG1, COPZ2, COX6A1, COX7A2L, CPNE1, CPNE3, CRIM1, CSDE1,
CSNK2A1, CST3, CSTB, CTDSPL, CTNNB1, CTSB, CTSC, CTSH, CXCL12, CYB5B, CYBRD1, CYLD, DAB2, DAD1, DAZAP2, DBNDD2, DCAF7, DCN, DCP1A, DCTN4, DDOST, DDR1, DDR2, DDX17, DDX6,
DEDD, DEGS1, DGCR2, DHRS3, DKC1, DKK2, DLG1, DLG5, DNAJA2, DPM1, DPY30, DSG1, DSP, DYNLL1, DYNLRB1, DYNLT1, DYRK1A, EBF1, ECE2, EEF1B2, EGFR, EI24, EIF2A, EIF3H, EIF3K,
EIF3L, EIF4A1, EIF4EBP2, EIF4G3, EIF4H, EIF5, EIF5A, EIF6, ELN, ELOVL5, EMC4, EMP2, EMX2, ENPP1, ENTPD1, EPAS1, EPB41L1, EPB41L4B, EPRS1, EPS15, ERCC3, ERGIC2, ERP44, ESD, ETV6,
EWSR1, EXOC1, EXOC2, EXOC4, EXOSC7, EYA1, F11R, F1S0K0_PIG, F1S4M2_PIG, FBLN1, FBLN5, FBXL20, FBXO21, FCGRT, FEM1B, FERMT2, FGL2, FHIP2A, FHL1, FKBP10, FLNB, FLOT1, FLRT3, FMOD, FNDC3B,
FOLR2, FOXK2, FOXN3, FOXO1, FOXO3, FRMD6, FRS2, FRY, FRYL, FTL, FUBP1, FXYD3, FXYD6, FYCO1, FYN, G3BP1, GAB1, GABARAP, GABRP, GANAB, GCLC, GET4, GGN, GHSR, GLG1,
GLT8D1, GLTP, GNA13, GNAI2, GNG2, GOLGA7, GOLPH3L, GOSR1, GOT2, GPAT4, GPC6, GPCPD1, GPM6B, GPX2, GSC2, GSK3B, GSTM3, GTF2A2, H1-3, H3-3A, HACD2, HACD3, HADH, HDAC1, HECTD2,
HIF1A, HIPK1, HLA-DRA, HMBOX1, HMGN4, HNRNPA1, HNRNPF, HNRNPK, HNRNPL, HNRNPUL1, HSD17B8, HSP90AA1, HSP90AB1, HSP90B1, HSPA5, HSPA8, HSPB6, HTRA1, HUWE1, I3LBH4_PIG, ID2, IDH2, IDS, IFIT5, IFNGR1,
IGBP1, IGF1R, IGFBP5, IGFBP7, IKZF2, IKZF3, IL13RA1, IL6ST, ILRUN, INO80D, IPO5, IQGAP1, ISG12(A), IST1, ITGA2, ITM2C, ITPR2, JAG1, JAZF1, JCHAIN, JMJD1C, JOSD1, JUP, KANK4, KARS1,
KCMF1, KERA, KIDINS220, KIFBP, KIRREL1, KLF3, KLHDC3, KLHL24, KLHL28, KMT2A, KMT2C, KMT2E, KRT15, KRTCAP2, LAMC1, LAPTM4A, LAPTM4B, LARP1, LCLAT1, LCN2, LDHB, LENG8, LGALS3, LGALS8, LGALSL,
LGMN, LIMA1, LIX1L, LOC100127131, LOC100152536, LOC100154071, LOC100158121-2, LOC100510975, LOC100513889, LOC100514909, LOC100515554, LOC100517166, LOC100621389-5, LOC100624650, LOC100737113, LOC100737768, LOC100739719, LOC102164863, LOC102165761, LPAR1, LPCAT3, LRBA, LRP6, LRRC28, LTA4H,
LTBP1, LUZP1, LY6G5B, MAB21L3, MACF1, MAGED1, MAL2, MAOA, MAP3K1, MAPK1, MAPK10, MAPRE1, MAPRE2, MARF1, MAX, MBNL1, MBNL2, MCM2, MDH1, MDH2, MEA1, MEAF6, MED13, MED13L, MED28,
MED6, MEF2A, MET, MEX3C, MGA, MGLL, MGP, MICU2, MID1, MINK1, MIR107, MIR574, MKLN1, MLEC, MLLT10, MMADHC, MMP16, MMP2, MORF4L1, MPPED2, MPZ, MPZL1, MRPL17, MRPS10, MRTFB,
MSL3, MSN, MTCL2, MUC4, MYADM, MYH11, MYL12A, MYO1D, MYOF, NACA, NAV1, NBR1, NCOA1, NCOA6, ND4L, NDFIP2, NECTIN1, NELFCD, NEO1, NF1, NFE2L1, NFE2L2, NFIB, NIBAN1, NICN1,
NID1, NISCH, NOTCH2, NPTN, NR2F2, NRAS, NRP1, NSD3, NTRK2, NTRK3, NUCKS1, NUDT4, NUFIP2, NXF1, NXN, OAS2, ODF2, OGA, OGN, OLA1, OTUD5, OXA1L, P4HA1, PABPC1, PABPN1,
PAK2, PAPOLA, PBX1, PBX2, PCBP1, PCBP2, PCK1, PCMTD1, PCOLCE, PCYOX1, PDCD6IP, PDE4D, PDGFRA, PDHA1, PDIA3, PERP, PEX19, PFN2, PGK1, PGM5, PGRMC2, PHF11, PHF20L1, PHIP, PHYH,
PHYHIPL, PI15, PI16, PIAS1, PICALM, PIK3C2A, PIK3C3, PIK3R1, PKIG, PKM, PKN2, PLAC9, PLCB4, PLD3, PLP2, PLPP1, PLPP3, PLS3, PNISR, PNRC1, PNRC2, POLDIP3, POLR2F, POPDC1, POSTN,
POU2F1, PPARG, PPIA, PPIB, PPIE, PPM1A, PPP1CB, PPP1CC, PPP1R12A, PPP1R2, PPP2R1A, PPP3CA, PPP3CB, PPP4R3B, PPT1, PPT2, PRCP, PRDM2, PRELP, PRKAR2A, PRKAR2B, PRKCI, PRNP, PRP4K, PRPF8,
PRRC2A, PRRC2C, PRRX1, PRRX2, PSAP, PSAT1, PSENEN, PSMB4, PSMB6, PSME3, PTBP3, PTDSS1, PTEN, PTGIS, PTP4A1, PTPN13, PTPN14, PTPRS, PUM1, PUM2, PXK, PYGL, QKI, R3HDM2, RAB10,
RAB14, RAB27B, RAB5A, RAB7A, RACK1, RAD23B, RAE1, RALGAPA1, RALGAPB, RASGRP1, RB1CC1, RBM39, RBMX, RC3H1, RC3H2, RCAN1, RDX, RECK, REEP3, RFX7, RGS5, RHBDD2, RHOJ, RNF10, RNF146,
RNF38, RNF4, RNPS1, ROBO1, RPL10A, RPL12, RPL19, RPL34, RPL36AL, RPL5, RPL6, RPL8, RPN1, RPRD2, RPS12, RPS18, RPS24, RPS27, RPS5, RPS6, RPS9, RPSA, RRAGA, RRBP1, RTN3,
RUBCN, RYK, S100A11, S100A12, SAT1, SCARA3, SCARB2, SCD5, SDC2, SDC4, SDCBP, SDHA, SEC31A, SEL1L, SELENOF, SELENOP, SEMA3D, SEMA5A, SERBP1, SERP1, SERPINB11, SERPINB2, SERPINB5, SERPINF1, SERPINH1,
SERTAD2, SETBP1, SF3A1, SF3B1, SF3B3, SFRP1, SGCD, SGCE, SLA-11, SLA-2, SLA-6, SLA-DMA, SLA-DQA, SLA-DRB1, SLAIN2, SLC14A1, SLC25A5, SLC30A9, SLC31A1, SLC38A2, SLC40A1, SLC44A1, SLC6A8, SLIT2, SLK,
SMAD4, SMARCA2, SMARCA5, SMIM11, SNAI2, SNU13, SNX7, SORT1, SOS2, SP1, SPATS2L, SPCS2, SPRED1, SQOR, SRD5A2, SREBF2, SRF, SRI, SRPRA, SRPX, SRRM2, SRSF1, SRSF3, ssc-miR-150, ssc-miR-181d-5p,
ssc-miR-202-5p, STAT1, STAT3, STAU2, STOM, STOX2, STRN, STT3A, STX16-NPEPL1, STX17, SUMO2, SURF4, SUZ12, SVIL, SYNCRIP, SYNGR1, SYNJ2BP, TAB2, TACSTD2, TAF1, TAF2, TAF9B, TAGLN, TAGLN2, TAOK1,
TAX1BP1, TBCD, TBL1XR1, TBX3, TCF4, TEAD1, TET1, TET2, TGFBR2, THBS1, THRA, THRAP3, THY1, TIMP2, TIMP3, TJP1, TLR3, TM9SF3, TM9SF4, TMED10, TMED2, TMEM141, TMEM45A, TMEM9B, TMSB10,
TMSB4X, TNFRSF1B, TNKS, TNKS2, TPCN1, TPD52, TPM1, TPST1, TRAK1, TRIOBP, TRIP12, TSC22D1, TSC22D3, TSPAN1, TSPAN3, TSPYL1, TUBA4A, TUBB, TUBG2, TUT4, TXNDC15, TXNIP, UBA1, UBA3, UBAP2,
UBAP2L, UBB, UBE2H, UBE2L3, UBN2, UBR4, UQCRC2, USP22, USP24, USP25, USP7, USP9X, UTRN, VAPB, VCAN, VCL, VCP, VEZF1, VKORC1, VPS29, VSNL1, WAC, WASHC5, WBP1L, WDR82,
WLS, WSB1, YAP1, YBX3, YEATS2, YIPF3, YPEL5, YWHAQ, YWHAZ, ZAR1, ZBTB17, ZBTB20, ZBTB38, ZBTB44, ZC3HAV1, ZCCHC24, ZDHHC6, ZFP36L1, ZFP36L2, ZMAT2, ZMYND11, ZNF207, ZNF644, ZNF652, ZZEF1

Genes annotated directly: confidence 3, Array (63):
- ABLIM1 (actin binding LIM protein 1)
- ACTA2 (actin alpha 2, smooth muscle)
- ACTB (actin beta)
- ANXA2 (annexin A2)
- APP (amyloid beta precursor protein)
- ARPC2 (actin related protein 2/3 complex subunit 2)
- ATP6 (ATP synthase F0 subunit 6)
- ATP8 (ATP synthase F0 subunit 8)
- CAV1 (caveolin 1)
- CFL1 (cofilin 1)
- COL1A2 (collagen type I alpha 2 chain)
- COL6A1 (collagen type VI alpha 1 chain)
- COL6A3 (collagen type VI alpha 3 chain)
- COX1 (cytochrome c oxidase subunit I)
- COX2 (cytochrome c oxidase subunit II)
- COX3 (cytochrome c oxidase subunit III)
- CYTB (cytochrome b)
- DDX39B (DExD-box helicase 39B)
- EEF1A1 (eukaryotic translation elongation factor 1 alpha 1)
- FBN1 (fibrillin 1)
- FGFR2 (fibroblast growth factor receptor 2)
- FKBP1A (FKBP prolyl isomerase 1A)
- FN1 (fibronectin 1)
- GAPDH (glyceraldehyde-3-phosphate dehydrogenase)
- GJA1 (gap junction protein alpha 1)
- GNAS (GNAS complex locus)
- GPI (glucose-6-phosphate isomerase)
- IGF1 (insulin like growth factor 1)
- IGF2 (insulin like growth factor 2)
- ITM2B (integral membrane protein 2B)
- JAK1 (Janus kinase 1)
- KLF5 (KLF transcription factor 5)
- KRT5 (keratin 5)
- LAMP2 (lysosomal associated membrane protein 2)
- LOC100515166 (keratin, type I cytoskeletal 13)
- LOC100519675 (large ribosomal subunit protein eL33)
- LUM (lumican)
- MIR328 (microRNA mir-328)
- MUC13 (mucin 13, cell surface associated)
- ND1 (NADH dehydrogenase subunit 1)
- ND2 (NADH dehydrogenase subunit 2)
- ND3 (NADH dehydrogenase subunit 3)
- ND4 (NADH dehydrogenase subunit 4)
- ND5 (NADH dehydrogenase subunit 5)
- NFAT5 (nuclear factor of activated T cells 5)
- NUDT3 (nudix hydrolase 3)
- PRDX1 (peroxiredoxin 1)
- PTMA (prothymosin alpha)
- RPL4 (ribosomal protein L4)
- RPS3 (ribosomal protein S3)
- RPS4X (ribosomal protein S4 X-linked)
- SDHB (succinate dehydrogenase complex iron sulfur subunit B)
- SFRP2 (secreted frizzled related protein 2)
- SON (SON DNA and RNA binding protein)
- SPARC (secreted protein acidic and cysteine rich)
- SPARCL1 (SPARC like 1)
- ssc-miR-10a-5p
- ssc-miR-499-5p
- SSR2 (signal sequence receptor subunit 2)
- TMBIM6 (transmembrane BAX inhibitor motif containing 6)
- TMEM59 (transmembrane protein 59)
- VIM (vimentin)
- YWHAB (tyrosine 3-monooxygenase/tryptophan 5-monooxygenase activation protein beta)

Identifier: BTO:0000405
Parent terms: is a external male genital organ
